Compound: pyrogallol
Species: Homo sapiens
Database: DSigDB
Evidence: PubChem bioassay activity

Targets (18):
- AHR (aryl hydrocarbon receptor): AhR Potency (uM) 42.8813 uM
- ALDH1A1 (aldehyde dehydrogenase 1 family member A1): Potency 1.4989 uM
- ALOX15 (arachidonate 15-lipoxygenase): Potency 12.5893 uM
- APOBEC3A (apolipoprotein B mRNA editing enzyme catalytic subunit 3A)
- CBFB (core-binding factor subunit beta): Potency 0.8877 uM; Potency 3.965 uM
- CXCL8 (C-X-C motif chemokine ligand 8): Potency 74.978 uM
- EHMT2 (euchromatic histone lysine methyltransferase 2): Potency 3.5481 uM
- ESR1 (estrogen receptor 1): Potency 5.9557 uM; Potency 8.9125 uM; Potency 21.3138 uM; Ratio Potency (uM) 24.8257 uM
- GFER (growth factor, augmenter of liver regeneration)
- GSTO1 (glutathione S-transferase omega 1)
- HPGD (15-hydroxyprostaglandin dehydrogenase): Potency 10.0 uM
- MCL1 (MCL1 apoptosis regulator, BCL2 family member)
- NFE2L2 (NFE2 like bZIP transcription factor 2): Potency 5.9557 uM
- PLA2G7 (phospholipase A2 group VII)
- POLK (DNA polymerase kappa): Potency 2.9935 uM
- RUNX1 (RUNX family transcription factor 1): Potency 0.8877 uM; Potency 3.965 uM
- TDP1 (tyrosyl-DNA phosphodiesterase 1): Potency 5.9569 uM
- VDR (vitamin D receptor): Potency 79.4328 uM
